channel regulator activity
Arabidopsis thaliana, Gene Ontology annotations

Binds to and modulates the activity of a channel. A channel catalyzes energy-independent facilitated diffusion, mediated by passage of a solute through a transmembrane aqueous pore or channel.

Identifier: GO:0016247
Parent terms: is a transporter regulator activity
Child terms with annotated genes: channel inhibitor activity (7); ion channel regulator activity (9)
Aspect: molecular function
Evidence codes: IMP mutant phenotype

Genes annotated directly (1):
- GP ALPHA 1 (G protein alpha subunit 1): enables, IMP PMID:11408655

Further genes annotated to more specific terms (9):
AT1G47540, AT2G43530, AT2G43535, AT2G43550, AT3G09470, MIZ1, OST1, TI1, TI2
